# mitotic spindle

Organism: Arabidopsis thaliana
Source: Gene Ontology annotations
Aspect: cellular component
Evidence codes: IBA biological aspect of ancestor; IDA direct assay

A spindle that forms as part of mitosis. Mitotic and meiotic spindles contain distinctive complements of proteins associated with microtubules.

Genes annotated directly (6):
- MAP65-2 (microtubule-associated protein 65-2): located in, IDA PMID:22443289
- AT2G37070 (TRIO/F-actin-binding protein): is active in, IBA | located in, IDA PMID:28148225
- ZWI (kinesin-like calmodulin-binding protein (ZWICHEL)): located in, IDA PMID:9450347
- MAP65-1 (microtubule-associated proteins 65-1): located in, IDA PMID:22443289
- AT3G53320 (mediator of RNA polymerase II transcription subunit-like protein): located in, IDA PMID:28148225
- GIP1: located in, IDA PMID:22427335

Genes annotated directly: is active in, IBA (8):
AT2G28620, AT2G36200, AT2G37420, AT3G45850, AT3G60660, AUG3, ESP, MAD1

Further genes annotated to more specific terms (3):
- AUG6 (HAUS augmin-like complex subunit)
- AUG2 (HAUS augmin-like complex subunit)
- AT1G18550 (ATP binding microtubule motor family protein)

Identifier: GO:0072686
Parent terms: is a spindle
Child terms with annotated genes: mitotic spindle astral microtubule (1); mitotic spindle midzone (2); mitotic spindle microtubule (2)
